hsa-miR-26b-5p (part 2 of 3)
Homo sapiens, DIANA-TarBase v9

Targets supported by HITS-CLIP, continued:
SIRPA, SKA2, SKA3, SKIC2, SKIC8, SLAIN1, SLC10A7, SLC12A4, SLC12A6, SLC12A8, SLC15A2, SLC16A10, SLC16A12, SLC16A14, SLC18B1, SLC19A3, SLC1A2, SLC1A3, SLC1A4, SLC22A23, SLC22A5, SLC23A2, SLC24A2, SLC24A3, SLC24A4,
SLC25A15, SLC25A17, SLC25A19, SLC25A26, SLC25A27, SLC25A30, SLC25A4, SLC25A42, SLC25A43, SLC25A45, SLC25A46, SLC26A2, SLC26A9, SLC2A13, SLC2A4, SLC30A1, SLC30A5, SLC30A9, SLC35A3, SLC35B2, SLC35B4, SLC35F1, SLC35F3, SLC37A2, SLC38A11,
SLC38A12, SLC38A3, SLC38A4, SLC38A9, SLC39A14, SLC41A2, SLC43A3, SLC44A1, SLC44A5, SLC46A3, SLC49A3, SLC49A4, SLC4A10, SLC4A11, SLC4A1AP, SLC4A2, SLC4A3, SLC4A4, SLC4A8, SLC5A1, SLC5A11, SLC66A1, SLC66A2, SLC6A1, SLC6A11,
SLC6A12, SLC6A15, SLC6A17, SLC6A6, SLC71A2, SLC7A10, SLC7A14, SLC7A6OS, SLC8A1, SLC9A6, SLC9A9, SLCO1A2, SLCO3A1, SLCO5A1, SLF1, SLF2, SLIT1, SLITRK1, SLITRK3, SLITRK4, SLMAP, SMAP1, SMARCA1, SMARCD1, SMC6,
SMG8, SMIM10L3, SMIM14, SMIM19, SMIM48, SMIM8, SMU1, SMYD1, SNAPIN, SNCG, SNIP1, SNN, SNRNP25, SNRNP27, SNRPB2, SNRPF, SNTB1, SNTG1, SNW1, SNX10, SNX12, SNX13, SNX16, SNX24, SNX25,
SNX30, SNX4, SNX6, SNX7, SOCS1, SOCS4, SOD2, SORBS1, SORBS2, SORL1, SORT1, SOS2, SOSTDC1, SOWAHA, SOX10, SOX11, SOX13, SOX2, SOX21, SOX6, SOX7, SOX9, SP110, SP8, SPAG9,
SPARC, SPARCL1, SPAST, SPATA32, SPATA7, SPCS3, SPDL1, SPECC1, SPECC1L-ADORA2A, SPG11, SPG21, SPHKAP, SPIDR, SPIN1, SPIN4, SPINT1, SPIRE1, SPOCK1, SPOCK2, SPOCK3, SPRED1, SPRED2, SPRED3, SPRING1, SPRN,
SPRYD4, SPSB1, SPTAN1, SPTBN4, SPTLC1, SPTLC2, SPTLC3, SQLE, SRD5A1, SRGAP2C, SRGAP3, SRP54, SRR, SRRD, SRRM3, SRRM4, SRSF12, SRSF4, SS18L1, SSBP2, SSBP3, SSR4, SSTR2, ST13, ST3GAL5,
ST3GAL6, ST6GAL1, ST6GAL2, ST6GALNAC2, ST6GALNAC4, ST6GALNAC5, ST8SIA3, STAB1, STAC2, STAM, STAM2, STARD3NL, STARD8, STAT1, STAT4, STAT5B, STAU2, STC1, STEAP1, STEEP1, STIM2, STIMATE, STK17A, STK3, STK31,
STK38, STMN2, STRBP, STRIP2, STRN, STRN3, STX16-NPEPL1, STX18, STX1B, STXBP4, STXBP5L, STXBP6, SUCLA2, SUCLG1, SUDS3, SUFU, SULF1, SULT4A1, SUMO1, SUSD2, SUSD4, SUV39H1, SUZ12, SVEP1, SWT1,
SYAP1, SYCP2, SYDE2, SYK, SYNJ1, SYNJ2, SYNPO2, SYNPR, SYNRG, SYS1-DBNDD2, SYT11, SYT13, SYT14, SYT16, SYT3, SYT5, SYTL2, SYTL5, TAB3, TACC2, TACR1, TADA1, TADA2A, TAF10, TAF1B,
TAF1C, TAF3, TAF5, TAFA2, TANC1, TANGO6, TAOK3, TAPT1, TARS2, TARS3, TAS2R30, TASL, TBC1D1, TBC1D10B, TBC1D19, TBC1D23, TBC1D24, TBC1D25, TBC1D30, TBC1D32, TBC1D7, TBC1D8B, TBC1D9, TBC1D9B, TBCD,
TBCEL, TBCK, TBK1, TBL1X, TBR1, TBX18, TC2N, TCAIM, TCF25, TCF7, TCF7L2, TCFL5, TCIRG1, TCN2, TCP11L1, TCTN1, TCTN3, TDP2, TDRD1, TDRD6, TDRP, TECPR2, TECRL, TEF, TEK,
TENM1, TENM2, TENM3, TENM4, TERF1, TESPA1, TEX12, TEX14, TFAP2C, TFAP2E, TFDP1, TFE3, TFPI2, TGFBRAP1, TGIF1, TGIF2-RAB5IF, TGS1, THADA, THAP12, THAP2, THAP7, THAP8, THEM4, THEMIS, THNSL1,
THSD1, THSD7A, THUMPD2, TIAM2, TIGD1, TIGD4, TIGD6, TIMELESS, TIMM17A, TIMM21, TIMM23, TIMM8A, TIMP2, TIMP3, TJAP1, TLCD3A, TLCD4, TLCD4-RWDD3, TLE1, TLE5, TLL1, TLN1, TLNRD1, TLR4, TLR6,
TM2D1, TM2D2, TM4SF18, TM6SF1, TMA16, TMA7, TMBIM4, TMED2, TMED7, TMED8, TMEM106A, TMEM106C, TMEM108, TMEM116, TMEM117, TMEM120B, TMEM126A, TMEM126B, TMEM132B, TMEM135, TMEM150C, TMEM154, TMEM161B, TMEM164, TMEM170B,
TMEM178A, TMEM184A, TMEM184C, TMEM185A, TMEM185B, TMEM196, TMEM200A, TMEM200B, TMEM204, TMEM209, TMEM214, TMEM229B, TMEM233, TMEM243, TMEM265, TMEM271, TMEM33, TMEM43, TMEM47, TMEM59, TMEM59L, TMEM65, TMEM69, TMEM81, TMEM87B,
TMEM8B, TMEM97, TMOD1, TMOD2, TMTC1, TMTC2, TMX1, TMX3, TNFRSF11B, TNFSF10, TNNI3K, TNR, TNRC6C, TNS1, TNS3, TOE1, TOGARAM1, TOLLIP, TOMM34, TOP6BL, TOPBP1, TOR1AIP1, TP53BP1, TP53BP2, TP53RK,
TPGS1, TPMT, TPRG1L, TPTE, TRAF2, TRAF5, TRAPPC11, TRAPPC14, TRAPPC2, TRAPPC2B, TRAPPC8, TRAPPC9, TRDMT1, TRDN, TRERF1, TRHDE, TRIL, TRIM14, TRIM2, TRIM23, TRIM28, TRIM37, TRIM38, TRIM39, TRIM45,
TRIM56, TRIM59-IFT80, TRIM63, TRIM66, TRIP4, TRMT1L, TRMT5, TRMU, TRPC1, TRPC3, TRPC4AP, TRPM2, TRPM7, TRPV3, TRUB1, TSC2, TSC22D1, TSC22D3, TSG101, TSHZ1, TSHZ2, TSLIG2, TSNAX, TSNAX-DISC1, TSPAN11,
TSPAN4, TSPAN5, TSPAN6, TSPAN7, TSPAN9, TSPYL1, TSPYL5, TSR2, TSTD2, TTC13, TTC14, TTC21B, TTC27, TTC28, TTC29, TTC3, TTC32, TTC39A, TTC39B, TTC39C, TTC9, TTF1, TTLL5, TTYH2, TUBA1A,
TUBE1, TUBG2, TUBGCP3, TUBGCP5, TUBGCP6, TULP3, TUSC1, TUT7, TVP23C-CDRT4, TWSG1, TXLNG, TXN, TXNDC15, TXNDC16, TXNDC17, TXNRD3, TYW1, U2AF1, UAP1, UBA2, UBA3, UBA5, UBAC1, UBALD2, UBAP2,
UBAP2L, UBE2C, UBE2D4, UBE2H, UBE2I, UBE2J1, UBE2L5, UBE2L6, UBE2Q1, UBE2QL1, UBE2V1, UBE2Z, UBL4A, UBL7, UBOX5, UBP1, UBQLN1, UBQLN4, UBR1, UBR2, UBTF, UBXN4, UBXN6, UCHL5, UEVLD,
UGGT1, UGGT2, UGP2, UGT8, UIMC1, ULK2, UMPS, UNC119, UNC13B, UNC13C, UNC13D, UNC5A, UNC79, UNC80, UPB1, UPF1, UPRT, UQCC1, UQCRC1, UQCRH, UQCRHL, URGCP-MRPS24, USF2, USO1, USP12,
USP13, USP28, USP32, USP35, USP4, USP45, USP47, USP49, USP5, USP54, USP9Y, UTP14C, UTP15, UTP25, UTP6, UVRAG, VAMP1, VAMP4, VAMP8, VASH1, VASH2, VAT1L, VAV2, VCAM1, VCAN,
VCPIP1, VCPKMT, VEZF1, VIP, VMA12, VMP1, VNN1, VPS11, VPS13B, VPS26B, VPS35L, VPS37A, VPS37C, VPS41, VPS45, VPS53, VRK3, VSIG1, VSNL1, VSTM2A, VTA1, VTI1A, VTI1B, VWA5A, VWA8,
VWC2, VWDE, VWF, VXN, WASF3, WASHC2A, WASHC2C, WASHC5, WASL, WBP11, WBP4, WDFY1, WDFY2, WDR11, WDR17, WDR19, WDR24, WDR31, WDR35, WDR47, WDR5, WDR53, WDR59, WDR7, WDR77,
WDR89, WDTC1, WIPF1, WNK2, WNK3, WNT3, WNT4, WNT5A, WRN, WT1, WWP1, WWP2, WWTR1, XIRP2, XKR4, XPO5, XPO6, XRN2, XTBD1, XXYLT1, XYLT1, YARS1, YEATS2, YEATS4, YIPF1,
YPEL1, YPEL3, YPEL4, YPEL5, YTHDC2, YY1AP1, ZBBX, ZBED11, ZBED8, ZBTB1, ZBTB16, ZBTB2, ZBTB21, ZBTB24, ZBTB26, ZBTB34, ZBTB4, ZBTB5, ZBTB6, ZBTB7A, ZBTB8A, ZBTB9, ZC3H11A, ZC3H11C, ZC3H6,
ZC3H7B, ZC3HC1, ZCCHC4, ZCCHC9, ZCRB1, ZDBF2, ZDHHC14, ZDHHC16, ZDHHC17, ZDHHC2, ZDHHC21, ZDHHC22, ZDHHC4, ZEB2, ZFAND6, ZFHX2, ZFP1, ZFP69, ZFP91-CNTF, ZFYVE16, ZFYVE21, ZGPAT, ZIC4, ZKSCAN5, ZKSCAN8,
ZKSCAN8P1, ZMIZ1, ZMYM3, ZMYM4, ZMYM6, ZMYND11, ZMYND19, ZMYND8, ZNF138, ZNF14, ZNF142, ZNF143, ZNF146, ZNF18, ZNF181, ZNF2, ZNF212, ZNF215, ZNF22, ZNF222, ZNF230, ZNF25, ZNF251, ZNF253, ZNF254,
ZNF256, ZNF26, ZNF264, ZNF266, ZNF267, ZNF276, ZNF280D, ZNF285, ZNF286A, ZNF302, ZNF324, ZNF326, ZNF337, ZNF34, ZNF343, ZNF354C, ZNF367, ZNF382, ZNF383, ZNF398, ZNF407, ZNF408, ZNF41, ZNF430, ZNF436,
ZNF441, ZNF442, ZNF483, ZNF484, ZNF493, ZNF496, ZNF500, ZNF506, ZNF513, ZNF521, ZNF527, ZNF532, ZNF536, ZNF540, ZNF558, ZNF569, ZNF587B, ZNF592, ZNF594, ZNF595, ZNF606, ZNF609, ZNF616, ZNF638, ZNF641,
ZNF648, ZNF662, ZNF667, ZNF669, ZNF687, ZNF697, ZNF699, ZNF704, ZNF710, ZNF727, ZNF736, ZNF746, ZNF763, ZNF766, ZNF778, ZNF780B, ZNF791, ZNF804B, ZNF816-ZNF321P, ZNF841, ZNF865, ZNF880, ZNF883, ZNF891, ZNRF2,
ZPR1, ZRANB2, ZRANB3, ZSCAN22, ZSWIM1, ZSWIM3, ZWILCH, ZXDB, ZYG11A

Targets supported by HITS-CLIP, Luciferase Reporter Assay, PAR-CLIP (1):
PTEN

Targets supported by HITS-CLIP, Luciferase Reporter Assay, PAR-CLIP, Western Blot (1):
CCNE1

Targets supported by HITS-CLIP, Luciferase Reporter Assay, PAR-CLIP, Western Blot, qCLASH (1):
CDK6

Targets supported by HITS-CLIP, Luciferase Reporter Assay, Western Blot (1):
SMAD4

Targets supported by HITS-CLIP, Luciferase Reporter Assay, Western Blot, qPCR (1):
PTGS2

Targets supported by HITS-CLIP, Microarrays (386):
ABCD4, ABCG2, ACE2, ADAMTS1, ADAMTS12, ADGRG6, ADPGK, ADRA2A, AEN, AFAP1, AGL, AK4, AK6, AKAP5, ANXA3, AOX1, AP3M2, ARAP2, ARHGAP44, ARMC1, ARMC8, ARMCX2, ARPC5, ASPN, ASTN2,
ASXL3, ATAD2B, ATP6AP2, ATP6V0D1, ATP7B, BACE1, BCHE, BLOC1S5, BMP2, BNC1, BRD3, BTG1, BTN3A3, C3, CAB39L, CACNB2, CAMK4, CAMKMT, CASD1, CASP4, CCNB1IP1, CCT7, CD248, CD36, CDC14B,
CDC50A, CDK14, CDK18, CDK2, CDK5R1, CDKL2, CEP85, CHMP3, CHPF, CHST15, CLIC2, CLSTN2, CMKLR2, CMPK1, CNNM2, CNTFR, COL4A2, COL4A4, COL5A1, COX8A, CRYZ, CSGALNACT2, CSPG5, CTH, CTSD,
CYB5R4, CYTH2, DCAF16, DCTD, DDX60, DDX60L, DGKI, DGKZ, DIABLO, DNAJC12, DNAJC2, DOCK10, DPYSL3, DSCC1, DTNB, ECT2, EDN2, EGR3, EIF1AY, EMC6, EMSY, ENOSF1, ENOX1, ERAP1, EXOC6B,
EXT2, F3, FAM114A2, FAM20B, FDFT1, FES, FGF9, FGL2, FHL5, FKBP14, FKTN, FOXG1, GABRA3, GABRB3, GABRG3, GALNT7, GASK1B, GBP2, GCH1, GEM, GLRX2, GPATCH2, GPRC5A, GREB1, GRHL2,
GTF2A2, GUF1, GYS1, HDAC5, HECA, HECTD3, HNRNPM, HSPA12A, HSPA1L, IAPP, ICAM5, ICE1, IDH2, IDI1, IFI16, IGSF3, ING2, INPP5D, INTS7, ITFG1, ITGAX, JAM2, JOSD1, KAT2B, KCND1,
KCNQ2, KCTD9, KDM5D, KDM7A, KIAA0232, LDB2, LGALSL, LIG4, LRP1B, LRRC40, LSAMP, LTA4H, LUC7L, MADD, MANSC1, MAP3K12, MARCHF1, MATN3, MATR3, MBIP, MCM3, MDH1, MED22, MED31, MEF2C,
MEF2D, MEGF8, METTL16, METTL9, MICU2, MKNK1, MME, MNAT1, MOBP, MPHOSPH8, MPI, MTARC2, MTCH2, MTHFS, MTREX, MTX1, MYBPC1, MYEF2, MYT1L, NAGK, NCAPG2, NDUFB11, NDUFB5, NDUFS8, NEK9,
NELFCD, NLGN4X, NMD3, NME5, NMRK1, NPTXR, NR4A3, NRDC, NSF, NSL1, NSMAF, NUCB2, NVL, OSTM1, PAF1, PARP4, PBX3, PCCA, PCDHA11, PCDHA12, PCDHA13, PCDHA4, PCDHA7, PCDHAC1, PCDHAC2,
PCDHB8, PCOLCE2, PCSK1, PCYOX1, PDGFRA, PDK1, PDK4, PDSS2, PER3, PEX5L, PFKP, PFN2, PHF24, PHLPP2, PIGA, PIM2, PITPNC1, PKD2, PLAG1, PLCB4, PLEKHA1, PLGRKT, PLPP1, PLPPR1, PLS1,
PLXNA2, PLXNA4, PLXNC1, PMPCA, PODXL, POLA1, PPAT, PPIC, PRICKLE3, PRRG3, PRSS16, PSMB7, PSMB8, PTPRO, PUS7, RAB32, RAB40B, RAD51D, RAD54L, RAD54L2, RAE1, RASGRF1, RBM12B, RBM19, RECQL,
REPIN1, RGCC, RGS20, RMI1, RNF144A, RNF2, RNF24, RORB, RPRD2, RPS6KA6, RRAGC, RRAS2, RSAD2, RTL10, SACM1L, SALL1, SCN2A, SCP2, SECISBP2, SEPTIN7, SH2B3, SH3GL2, SHISAL1, SLC16A4, SLC17A6,
SLC25A23, SLC26A4, SLC9D1, SMAD7, SMARCE1, SMG6, SMS, SNAP91, SOX3, SPAG1, SPOUT1, SPRY1, SPRY2, SREK1IP1, SRF, SRP9, SRPX, ST18, ST8SIA2, STAG1, STIL, STOML2, STON1, STON1-GTF2A1L, SYNE1,
TAF9B, TAS2R13, TASP1, TCEAL1, TCEAL9, TCF12, TCTA, TDRD7, TEX2, TEX30, TFB2M, TFEB, TGFB1I1, THAP10, TIMP1, TIPRL, TMC7, TMED5, TMEM132A, TMEM156, TMEM168, TMEM41B, TMEM50A, TMEM62, TMX4,
TNFSF15, TNFSF9, TNS2, TOM1, TOX, TPD52L2, TPPP, TRAF3, TRANK1, TRIP6, TRMT11, TRMT2B, TRPC4, TSEN34, TSKU, TUBD1, UBE2E1, UBL3, USB1, VIM, VPS33A, WASHC4, WDR91, XK, XRCC2,
YIF1A, YIPF5, ZC3H4, ZCCHC8, ZNF136, ZNF141, ZNF224, ZNF35, ZNF423, ZNF652, ZNF84

Targets supported by HITS-CLIP, Microarrays, PAR-CLIP (276):
ABCA1, ABCF1, ACAA2, ACTR8, ADAM9, ADGRL2, ADI1, ADNP, AIFM1, AKT1, ALG9, ALKBH4, ANXA1, APBB2, ARL4A, ARL5A, ARL8B, ARRB1, ASPM, ATP1A1, ATP2A2, ATP5MJ, ATP6AP1, ATP6V1A, ATXN2L,
AUP1, BAG3, BAHD1, BCL11B, BMP8B, BRD4, BTG2, CAAP1, CASP3, CAV1, CBLL1, CCDC28A, CCNI, CCNL2, CCSER2, CDC25B, CDC50B, CDCA3, CDK19, CEMIP2, CERK, CHD9, CHM, CHMP7, CIAO1,
CLINT1, CLOCK, CLSTN1, CMC2, CMTM6, CNIH4, COASY, COQ9, CRIM1, CSNK1G1, CXADR, CYBRD1, DHX35, DIS3, DLGAP4, DMXL2, DNAJA2, DNAJC6, DNAL4, DNMBP, DPY19L1, DTD2, DTL, DVL3, ECPAS,
EI24, EIF1AX, EIF2AK3, EIF4A1, ELF4, ELP1, EMC7, ERBIN, ERC1, ERI2, FADS2, FAF1, FAM135A, FBXO28, FBXO5, FNDC3B, FOXM1, GATA2, GDAP1, GDI1, GID4, GINS1, GMNN, GNA13, GNL3,
GPALPP1, GPBP1L1, GPNMB, GPR107, GREB1L, GRWD1, GSPT2, GSTP1, GUSB, H2BC4, HERPUD1, HEXB, HIPK1, HSPA4, HTT, IER5, IFRD1, IGFBP4, IL10RB, IL17RB, INPP5B, INSR, ITGB2, IVNS1ABP, KDM4A,
KIF1B, KIF1C, KIF21B, KIF4A, LETM1, LMAN2L, LMNB1, LONP1, LRRC8D, MAGT1, MAP4K3, MAPKAP1, MAST4, MAT2B, MCC, MCMBP, MCUR1, MED23, MFHAS1, MIA3, MPC2, MPDZ, MSMO1, MXI1, MYBBP1A,
NAA50, NACC2, NCAM2, NET1, NFE2L2, NFKB1, NOC3L, NPTN, NRBP1, NT5DC2, NUP153, OAZ1, ODF2, OXA1L, PAK1, PBXIP1, PCDHA10, PCNA, PCNT, PDE12, PDHX, PDIA5, PIAS2, PKIA, PLOD2,
POU2F1, PPM1D, PPP2R2A, PPT1, PRR5L, PSAT1, PSMC4, PSMC6, PSMD7, PSME1, PTCD3, PTPN1, PTPRJ, RAB30, RAB3GAP1, RAP1B, RASAL2, RCBTB1, RCN2, RFX7, RGS3, RNASEH1, RNF103, RNF125, RPL28,
RPN1, RPS6KC1, RTCB, RXRB, SAFB, SDHB, SEC22A, SERPINB5, SETD5, SF3B2, SF3B3, SFMBT1, SHOC2, SIPA1, SKIL, SLC39A6, SLC3A2, SMC4, SMPDL3A, SNRNP70, SNRPD1, SP4, SPECC1L, SRGN, SRRM2,
STARD7, SUN1, SYNCRIP, SYNE2, TADA3, TASOR2, TBCCD1, TGFBI, TIA1, TIGAR, TIPARP, TLE4, TM9SF3, TMEM131L, TMEM248, TMEM50B, TNFAIP3, TNKS, TOP1, TOP2B, TOR1B, TPCN1, TPM3, TRIB1, TRIM44,
TRIP12, TRPS1, TSC22D2, TSLIG3A, TSPAN13, TUBGCP4, TXNDC5, TXNRD1, UBE2K, UBE2V2, UBE3C, UGDH, UNC13A, URB2, USP14, VAMP7, VANGL1, VCP, VPS13C, VPS54, WASF2, WDHD1, YOD1, ZBTB20, ZDHHC7,
ZFY

Targets supported by HITS-CLIP, Microarrays, PAR-CLIP, Western Blot, qCLASH (1):
- CDH1 (cadherin 1)

Targets supported by HITS-CLIP, Microarrays, PAR-CLIP, qCLASH (16):
SLC35F5, SOWAHC, DCBLD2, TAF4B, NABP1, CCND1, SUCO, SLBP, PFKFB3, MMD, PANK3, SSH1, IGF2R, SESN1, CHORDC1, DUSP1

Targets supported by HITS-CLIP, Microarrays, Western Blot, qCLASH (1):
- FN1 (fibronectin 1)

Targets supported by HITS-CLIP, Microarrays, qCLASH (4):
- ANXA5 (annexin A5)
- ENTPD7 (ectonucleoside triphosphate diphosphohydrolase 7)
- FSTL1 (follistatin like 1)
- MAP2K4 (mitogen-activated protein kinase kinase 4)

Targets supported by HITS-CLIP, PAR-CLIP (2664):
LRPPRC PAWR ANKRD13A MAPRE3 TMEM192 ATP6V1D DNAJB9 MIER3 WDR6 NME1 DDR1 TGM2 NCOA2 TNRC6B MCFD2 MDM4 MED12 BFAR NAV2 BCAR3 SUPT7L MINDY2 ZNF711 VBP1 CSNK2A1
TRIP11 ATXN7L3B MED17 MKI67 SLC15A4 PRKAG1 ZNF277 RPS6KA5 ISOC1 WIPF2 TSPYL4 PHAX ASXL1 ZNF8 BAZ2A KBTBD7 SCAMP1 NEDD4L EHMT2 TOX4 ARID2 POGK AP2B1 PRPF39 STX5
PAG1 UQCRB DCAF13 ATL2 NUP54 MBP MDM2 NOL11 CACNB4 FBXO42 HNRNPLL ACYP2 MAPK14 AURKB ZUP1 BAG1 GSPT1 AJUBA PPP6R3 EDC4 TRIB2 PYROXD1 PRKCE TPBG PIM1
ASB6 CSTF2T LAMC1 PRKCD STX2 SOAT1 TAGAP SEC24A ZNF597 ACTB SF3B6 SH3PXD2A LEPROT TFIP11 PSMB1 NIN RPTOR POLR3G BEX3 PTBP2 SS18 BARD1 SCMH1 BAK1 GGNBP2
DLGAP5 SOCS3 SCARB2 MT-ND3 DPP9 BMPR2 PMVK ITGA2 CSNK1D ATXN1 MARS1 RBM12 APPL2 CUL1 BRAF WDR43 BCOR NFAT5 SRRT LIMK2 STK17B YWHAH THUMPD3 PRKACA RNF19A
TGFB2 IRF9 ANP32B GPATCH8 USF3 OAT IP6K1 CAPZB PTCHD1 WDR1 CHEK1 MLF2 CNOT6 PALM2AKAP2 MRPL42 RBM33 RNF5 DMD EXOSC4 PRIM2 HARS1 CHIC1 NCDN EXOSC8 TAF11
NAA60 TEAD1 NID1 SAMD12 ADIPOR1 ARF6 POMT1 MARK1 ACVR2A ITM2C G3BP2 ZNF410 GRIN2D CHUK MORF4L2 MEGF9 SET PPP1R12A OSBPL8 GLOD4 DOCK1 RNF20 MYL12A RNF141 MPZL3
AXIN2 PCDH9 SNRNP48 ARHGAP17 COMMD3-BMI1 FANCA RABGAP1L TUBG1 MAN1A1 MSANTD4 CHD6 MOGS RSPRY1 FMR1 HIPK2 SRCAP MTFMT PRDX1 CDC23 IQGAP2 WBP2 HNRNPH1 HIVEP1 ZNF106 PSMD1
FARP2 TULP4 TAOK1 BCL7B EXO1 AP1G1 PINK1 DBN1 CDS2 CUL5 TLR2 FBXO45 CRTC2 DOT1L COIL FBN1 NEDD9 BTBD9 TAF5L AQR ZNF724 TRIM71 UFM1 TEX10 PCDHGB5
SNAP29 JAZF1 DPF2 PPP4C MACF1 WDR75 INTU AHSA1 TSLIG3B FBXW2 MAP3K3 UBA6 BRIX1 IDH1 RC3H2 TMEM184B PLCB1 PCNX4 GPR176 CCDC117 RBIS STK38L GRPEL1 CISD1 SCRN3
SYBU CHMP2B ORC2 KLHL28 BRD1 VPS50 ANKFY1 SEPTIN11 KITLG MKLN1 SPATA2 PSMA1 DCTN4 TRAF4 FLNC CIP2A DDB1 KRIT1 NDUFA12 FSTL5 TMEM237 SFXN4 PTDSS1 SEC16A MAP3K9
RBM38 HACD3 TMEM181 THOC5 ARL6IP6 ARRDC3 TMEM38B PKP4 NCOR1 NFYA PEDS1-UBE2V1 ITCH LRRC8B SAR1B CCNG1 VIRMA LARP4B PCGF3 EFCAB14 LEMD3 NUP210 SPPL2A ZIC5 CCSAP CD59
NIFK LHFPL2 USP11 DDHD1 CEP97 PHF19 DDX39B IRS2 VHL OSGIN2 ENSG00000284292 ZNF292 MLLT6 EIF4E PKP1 HAPSTR1 ARL13B PCDH18 MLEC PBK ZNF618 PLPP5 PROK2 VPS39 FAM216A
MAP3K1 WFS1 GRK3 MYH9 DENND5B MAB21L1 RIF1 RO60 SERINC2 PLEKHA2 MMGT1 NEK6 USP46 WAPL PTBP1 GOLT1B GRHL3 CAPN2 ESCO2 XYLT2 PLEKHA8 GRIN2B FOXP2 KLF10 SRP19
PCDH7 MAP1B DYRK1B PCNX1 EGR1 ABHD2 EIF3H PRC1 HNRNPF CSNK1A1 INTS3 YTHDC1 RPL13 TAX1BP1 BRD2 RNF34 NRROS TMEM254 MMS22L CHD2 ELOVL6 MFN1 FASTKD4 MTF2 HSP90AB1
MMUT NYAP2 FZD6 DCC COG1 ZNF207 CTC1 TRRAP XPO4 PRDX5 METTL14 SH3RF1 GFM2 ASCC3 NOLC1 PGGT1B AKAP10 EPB41L4A ZXDA OGA CELSR3 TES PLCG2 THAP4 BPNT2
PPP1R8 HAUS8 KRAS PXDN RALGPS2 G3BP1 CCNB1 CWC25 CLSPN CCDC50 NAPEPLD TMED4 RNLS LMBR1 SDC1 UBE4B CA12 EPS15L1 EXOSC6 UBE2A TERF2IP PTPRT DHX57 SCAF11 HIRA
SAP18 DCTN6 ZNF654 ZNF644 NSUN3 RABGGTB PAN3 HAUS3 SASH1 OBI1 DENND4A BMPR1A MCM4 TP53INP1 ALDH9A1 CTBS CUX1 NXF1 STOML1 FBXO11 GDI2 GLYR1 GATAD2A SAP30L LNPEP
YAF2 ZC3H15 PPP4R2 STK24 SOCS6 KIFC1 PSMD14 SERTAD3 POGZ DERL1 CHKA MISO1 ARFGAP2 NEDD1 KTN1 TCP11L2 ZW10 TDG TRIM67 ZNF646 NAT10 INTS2 ABHD17B EZR SLC35A5
PIP4K2A PCBP1 TIMCC BRWD3 NUP88 AARD POLR2M AP3M1 SEC14L1 FBH1 LYSMD3 FKBP10 SERP1 ARHGEF11 ITGB4 SRGAP2 BBS7 ANTXR1 ENTPD4 FAM217B ZNF260 RBM15B KDM3B SLC5A3 ELF1
YPEL2 ZBTB39 PRDX3 HNRNPUL1 STC2 BCL2L12 HM13 OTUD6B FEM1B MLLT1 YY1 GABPB1 ERLIN1 OTUD3 WDR46 ST14 STARD13 CDKN2AIP FOXK1 STRAP SDCBP ZDHHC6 DIAPH1 OCIAD2 FAABTP
UBR3 ZNF460 TRAF6 E2F7 ST3GAL1 CHD4 CBX5 MAVS PRMT3 UNC119B TRAK2 TAP1 ZBED4 PCM1 ACAP2 AKAP11 FAM8A1 SMCR8 WEE1 SRSF3 PTPN21 CTCF PTPRF ABHD12 IPPK
AVL9 FBXW11 FOSL1 NCEH1 NDE1 PIM3 ANKRD44 MAPK6 SLC25A3 EFNA1 TMBIM6 ASNSD1 GM2A PPP2CB NOL9 TIAL1 SELENOF TGOLN2 UBE2G2 SHCBP1 NUDT3 EIF2S3 C6orf132 BECN1 ITSN2
INPP5F ADD1 SERPINE1 NCBP3 GGA3 COPS3 MAPK1 ACTR3 MTA1 SRSF2 PACC1 EPB41 CYLD GPT2 BIRC6 TMEM268 FBXL20 TUBB4B GALNT2 RREB1 LPGAT1 PRR3 RBBP5 MET YTHDF2
NUP98 ACSL3 SC5D CRCP TRIQK PDE8A AP2M1 PDE4B FAM120A PTPMT1 FAM91A1 AMD1 ESRP1 NARS1 PELI2 BMP2K SCYL1 WTAP GOLGB1 TNFRSF21 UBE2Q2 FEM1C PRDM2 FAM168A ANP32A
NFIC ANKRD33B ADRM1 ZNF451 EPS15 STX17 CCPG1 XRCC6 COX5A ARID4B SNX19 GANAB PSD3 IKZF5 WDR3 NCKAP1 NUFIP2 MAPRE1 RARG CHML TENT5C ZBTB10 LRCH1 STYX OSBPL11
SRGAP1 DGCR2 EIF4A2 MCM7 HARS2 ALG5 MSANTD7 TMT1A BUB1 ZDHHC9 MID1 DMXL1 PCF11 PEG10 WDR73 ZC3H13 ZNF148 PTPN13 PPTC7 LAMA5 QPCTL IL13RA1 BHLHE40 EXOC8 PRDX6
GMCL1 AP5M1 ZNF469 KMT5B KLF3 DDX3Y WDCP FAM162A MRPL4 SLC30A4 AGAP1 DNAAF4 CDC73 CLU GNG12 DDAH1 PLEKHA3 TRA2A NAA25 STT3A SPRY4 TAF13 PGRMC2 HMCES PRRC2A
BNIP2 NCOA6 EHD1 TAF2 R3HDM1 GTF2A1 BTRC S100A14 IER5L UXS1 ZMYM1 COG2 TIMMDC1 SRFBP1 DUSP14 LHX2 ATXN7L3 ZNF275 CLCC1 HNRNPR RNF123 SERF2 SLC35A4 RNF213 CDH2
TFAP2A ATP10D MRTFB ULK1 SSRP1 SPR TFG RFC1 SLC25A36 SLFN5 PALS1 GMFB RNF139 FANCF FARSB DNPH1 POLR3H NEMP1 TUT4 SPRYD7 ENTREP3 FSCN1 TMEM115 POLR2K PRKAA1
ABHD17C MECOM ZDHHC20 NCBP2 AFF4 GOLM1 ADCY6 PPP5C ZNF681 CSDE1 PHTF2 RNMT TRIAP1 GBF1 LARP7 ZZZ3 GTF2B S100A6 TIAM1 CDK1 ZNF708 ZC3H7A ACER3 POLR1B METAP1
UBE2O MYNN SENP6 HSP90B1 HOXA11 ZFP36L1 CDC42 ANTXR2 MAP7D2 RHOB PGAP6 PRLR SREBF2 CERS6 MGAT2 RPRD1A ARID4A SEC24C SRSF11 RPA1 ACOT8 MGAT5 ZNF92 PCNP RNF220
KLHL5 SMDT1 TNKS2 AFDN SYPL1 AKIRIN1 ARPP19 MAP4K4 KNTC1 LNX2 SLC2A1 SH3GLB1 CBX1 PLXNB3 WNT7B USP8 USP22 FAM199X SCYL2 WDR26 THRB LMNA IPO5 CTSB TMEM178B
MAZ FN3KRP TLR10 PHC3 HIP1 RBM25 HNRNPAB TONSL CCDC6 SFMBT2 DNMT3A PPP3CA PATJ DLG5 GCN1 STX6 CEP350 ASAP1 ZMPSTE24 RBM27 FRS2 DARS2 LCP1 ARHGEF12 CLUH
USP1 ZNF12 DDX5 SENP5 SRPRB SLC30A7 DHRS7 RUNDC1 CREB1 AFTPH TRIM41 RFFL UTRN STK35 TMEM9 SLC25A32 DTYMK GHITM CBX3 ITPK1 COPS8 TRAK1 HPCAL1 QKI MPPED1
SERINC1 USPL1 BLOC1S2 RBM48 ARF3 MAGI3 PAPOLA ALDH3A2 TJP1 ATP13A1 ATXN2 ZNF24 SESTD1 PPP2R5E ABCB8 PIP4K2B SFT2D1 MMACHC THBS1 TBX3 PURB RERE ZRANB1 SARAF TMEM63B
ZC3H14 KPNB1 ECE1 BAIAP2L1 ABCC5 WIPI2 CERS2 ELAVL2 KPNA5 CNOT7 DBR1 ZSWIM6 PRCP TACC1 VPS4B GPR180 PTPRB ATF2 SCAMP3 ZNF608 CDKN1A RLF PIGM MIGA1 PURA
NF1 FAT1 C18orf54 PKM GUCY1A2 CTBP1 NAV1 NDC80 LASP1 TBCE RNF114 PROSER1 XRN1 CCDC97 PI4KA PLEKHM3 PLXNA1 MMP15 DNAJC13 MYO10 NOMO1 NSD3 STARD4 S100A16 CAMTA2
RBM5 ENDOD1 DENND5A ATP2B1 P4HB SIN3A TDP1 HPS3 JAK1 GOLGA3 LGALS3BP HTATSF1 MAD2L1BP SREK1 QSER1 ZNF43 PJA2 PTCD1 FBXO34 BCAP31 CARD10 ELF2 MFAP3L RBFOX2 HIPK3
PXDC1 ETS1 SNRNP200 USP36 UBR7 FXR1 PHLDB2 RORA PNISR ATF7IP ELL2 HOXB6 EIF5B NAP1L5 PRICKLE1 NFIX UQCR10 RWDD3 USP6NL EFTUD2 USP34 CASC3 NUDT16 DCLRE1C MPHOSPH10
ARHGAP1 PRICKLE2 PDHB SLC25A40 BSDC1 CETN3 AKAP17A UBE2L3 YIPF4 TXNL1 GXYLT1 TLE3 ATAD2 FMN1 SAMTOR AXIN1 TM9SF2 KRT80 DNAJA1 RAB11FIP1 C2CD2 SPTY2D1 TMBIM1 STXBP5 FRAS1
MICAL3 SLC25A13 ABHD18 PRTG FAM171A1 OS9 DCTN5 PGM3 RALGDS MARCHF5 DNMT1 MAFK SMARCC1 EIF4G2 CEP135 TRAP1 ZDHHC23 DAD1 ATG13 VEGFA PALLD CEP295 PRKCB SKI SEL1L3
DYNLL2 ARLN RNF138 TBC1D12 ANKRD28 EAF1 CCN2 SLC33A1 CSNK1G3 NFXL1 XPO7 TENT2 RIPK2 DCAF7 PLXND1 SRP72 PDS5B HMGXB3 RNF113A PPM1E CCT8 ZKSCAN1 GUCD1 SUPT6H YKT6
TMEM87A QSOX1 RFT1 LCORL SH3BP4 SARS1 PRKDC MTA2 RRM1 ERAL1 LAPTM4A PIAS1 SMC1A VAPA GLCE RPL4 TFRC PPRC1 FBXL5 TAF4 SIKE1 MRS2 OSMR EIF4G1 RAP1A
ANAPC16 SLC30A6 IPO8 PHF20L1 TRIM39-RPP21 SALL2 ZNF680 SLITRK2 ELMO1 RRP1B TET1 INTS13 BTF3L4 TCERG1 EDRF1 CEPT1 TMEM167B MAN1A2 TNFRSF10B SMIM13 SEPTIN3 ZNF770 CCP110 PKP2 SON
M6PR JADE1 TGIF2 DDRGK1 MAP3K4 DOCK5 TMOD3 ZNF236 ZCCHC2 MAPK9 ZNF200 KIAA1191 SACK1G MPV17L2 CYRIA FAM50B PRR14L XPO1 ADAR TOR1AIP2 RAB35 HNRNPA1 CDV3 UGCG RCN1
ANKRD11 ATG3 NUP50 HCN3 SMC5 MACIR GOPC SLITRK5 KDM2A BLTP2 GPAA1 NLK CDCP1 GSK3B CA2 SF3B1 CHST3 PSME4 CILK1 CAND1 PIGU VKORC1L1 ANGEL2 PPP6R1 SLU7
ARHGAP26 KPNA6 MRPL20 TMCC1 KMT2C HMGA2 NCOA5 SRPK1 ZNF385A WWC3 BMI1 SOS1 ZNF462 NAIF1 LARP1 SEMA4C BICRAL RBM26 CHTF8 TMCO1 LRRC8A EEF1AKMT2 ZBTB14 PRKAB2 PRPF40A
SPEN ARFGEF3 FEN1 CRTC3 H3-5 ALDH18A1 ACSL1 SPAG5 TAGLN2 SP3 PPHLN1 EREG ZFYVE26 ENSG00000286235 CCNE2 RNF216 TOP2A UBE3A ZMYM2 MARCHF6 INTS1 TCEA1 ANKIB1 MAP7D3 STARD9
NMT1 MYO9B RDH13 MBTPS2 PKIB RASGEF1A VPS13D TRIM24 COP1 MBD1 NIPBL COPZ1 TXN2 ZBTB11 POP5 USP31 DNAJC11 IRF4 UBTD2 ATP6V1G1 SLC16A6 PGK1 ATRX XRCC5 MTDH
AR EP300 APP GGA2 STX7 SPATS2 EYA3 BCL2L1 POLR1A MAPK8 DCAF4L1 FUCA1 PABPC4 MTOR SLC12A2 ZFHX3 NSMCE3 ZFP36 KLHL8 FNBP1L KIF1A MIER1 VASP ACACA SCO1
RFX3 LIN9 NR3C1 UCK2 MYCBP2 PSMA7 GTF3C2 CPSF2 PLCXD2 MAP2K2 SMCHD1 ITPR1 LSM14A PREPL GNL2 FAM204A BCL2L11 ATP8B1 ITGB8 ITGB5 HK2 SETD2 ARIH2 UBE2N PDZD8
YTHDF3 FYRD1 ZNF134 STXBP1 FAAH2 SLK HES1 CSE1L ZYG11B DPYSL2 CTNNB1 PACSIN2 HSPA13 MRRF EXOC2 FAF2 PPP2R1B FANCD2 SLC41A1 ZFR ENPP2 GEMIN5 BST2 FNDC3A RPS23
NME1-NME2 DDX21 RANBP6 HDHD5 STIM1 CAMSAP1 HS6ST2 ERP44 ABRACL FZD4 WDFY3 TTLL7 SCFD1 ERLEC1 COX15 COPB2 DNAL1 TBCC CRTAP WASF1 MED29 DROSHA ZSCAN25 TCAF1 XBP1
IGF1R PTPRG POM121C MYO19 FGD1 FNIP1 CTDSPL2 EIF5A HELLS SH3BP2 MYH10 MPZL1 RRAGD SEMA6A MRPL9 FUS KLHDC10 PTGFRN TPP2 PLEC LPIN1 PFKM DNM1 BAG2 CCNT1
ATMIN ZHX2 APEX1 HSD17B12 MXD1 PEDS1 SLC25A25 CCAR1 NFATC3 IER2 BTG3 DEDD FCF1 YES1 NUDCD3 ZNF808 TROAP LPCAT3 CLCN3 LSS ZNF180 PHF14 HNRNPDL UQCRFS1 LETMD1
DENND1B ABI1 GNA11 ZNF329 TSR1 UTP20 VPS35 ENC1 PCGF2 FASN EEF1A1 MB21D2 RBM10 NSD1 SHROOM3 PDXK EMP1 GABARAPL2 YWHAQ EID1 TXLNA FHIP1A DDIT4 ILF2 FOXP1
TARS1 CNST RBM14 INSIG2 TMEM263 FER PTPN14 JMY BRPF1 B3GNT2 POLD3 CDC42SE1 NSD2 TMEM64 MYH14 CYRIB RAD21 NIPA1 CSTF3 USP48 TBC1D4 RETREG3 CARNMT1 LANCL1 DHTKD1
UBE2W TUBB SLC16A7 WDR45B FGFR1 KDM5B ZNF121 DNMT3B CALD1 NT5DC3 FUBP3 SBNO1 PPP1CB MTX3 RAC1 CHMP4C GRM5 INTS15 RAN TICRR FHIP2A PEX19 TMED10 TMEM131 PIP5K1A
TPR PEX13 SMURF2 ZNF714 ITM2B AGRN ZFP91 ACSL4 CEP120 TSC1 PUS7L ORMDL1 GRPEL2 SLC29A1 CSNK2A2 SLC7A2 HLA-DPA1 CLMN CFL2 OPA3 BZW1 CIPC PDCD4 PGM2 COX6A1
ZHX1 AHDC1 SLC44A2 PUM2 SRPK2 CSPP1 UHMK1 CCNK KYNU LSM14B RTN4 DNAAF2 GALNT1 AGPAT3 CDK12 ZNF607 PPIL1 UBAP1 GUCY1A1 RUSC2 ZNF805 GNPNAT1 INHBB ILRUN MTMR9
MED20 KPNA4 WDR44 ONECUT2 GARS1 GOLIM4 SFXN1 SCAF8 RINT1 UCHL1 ZBED6 CHD7 EHF SLC16A1 CPSF1 RIMOC1 FBXO21 SENP1 PAK2 NRAS NAB1 TACC3 GTF2F1 LRP11 CPSF6
CSPG4 CERT1 DUSP4 MTURN CNOT4 S100PBP BACH1 STK4 EEF1B2 NUAK1 EIF5 RPIA BHLHE22 REXO4 UNC5D RABGAP1 DDX24 RCC1L UBE2B FHDC1 ODC1 PFN1 SSR3 CASK HECTD4
MRPS30 SGMS1 RICTOR HIF1A LOC128125822 RPL37 ANO6 KIF5C CD55 SMARCD2 TRIM36 BUB3 ALMS1 F2RL1 NAA10 DCUN1D3 ID3 FIGNL1 ELK3 NOTCH2 CCDC93 LSM11 CENPN DNAAF9 ZC3H12C
FAR1 FBXL16 SANBR AGPAT5 RNF145 RPN2 MIDEAS DBNDD1 TLK2 SYT1 EPHA2 ITPRIP PTAR1 ZFHX4 RBBP4 B4GALT1 PAM STX16 SETDB1 VPS13A STX3 ELOA IFIT1 REEP1 CLIP1
RPF2 LRR1 SYNJ2BP TENT4A STK40 ARMCX3 DICER1 YWHAB CNBP TSPAN14 PI4K2A MTO1 PHF23 HNRNPUL2 USP16 GALNT3 SRSF7 SLC2A3 STAU1 SLC20A1 TRPC5 RDH14 ZC2HC1A PHKA1 AFG3L2
ARHGAP11A CSF1 ZDHHC18 TIFA CDC123 IQSEC2 ADCY9 KIF2A CHP1 COG8 DDX6 ZNF280C PTPN12 KDELR1 PRKCI VDAC3 ACVR2B TUBB2A POLR2B MTUS1 USP42 PRPS1 CUL2 ILF3 CMAS
RBSN SLC7A11 EPC2 MTMR12 MARK3 ASH1L CPEB4 NEK7 KDM3A FOSB HECTD1 ADAM10 CARM1 SSH2 GLRA3 CHD8 LRRC59 NUP62 CPT2 IL11 NRM CD47 CNOT9 EIF2A SEPTIN2
KMT2D POSTN SNTB2 TOMM70 ZBTB41 SHISA5 ZKSCAN2 ZNF639 AP1S2 NR4A1 TGFBR3 ABCD2 AKTIP DHX40 RHOU BCCIP SATB1 TMEM127 PUM1 SLC71A1 HUWE1 HYOU1 CYTH3 FOXA1 RAI1
RMND5A PATZ1 ANKRD40 ATP6V1B2 DNAJC3 PDCD10 ZNF664 SENP2 SPPL3 TADA2B NACA ETNK1 TRAPPC10 ATP5PF PATL1 API5 EFR3A OGFRL1 SNX27 NFIA LACTB TRIM59 AZI2 ADD3 ANKRD12
UBLCP1 MARCHF7 SLC4A7 RBM47 ULK4 PIKFYVE LOXL2 RETREG2 VARS1 COL1A2 AP4E1 SINHCAF BRK1 KYAT3 DCP2 ZNF281 CALU CCNA2 PDIA6 FBXO46 CPS1 RBM22 IBTK CEP55 EEF2
INTS14 ERCC6L2 GPATCH2L LMAN1 ADNP2 AGO1 MGA SETD1B AK3 GBP3 SYNGR2 AKT3 ZNF426 HGF FBXL19 SNX5 RUFY2 SACK1F YME1L1 TTC7B ZFP36L2 EIF2B4 CHERP WDR36 AGO3
RAVER2 OTX1 EDEM2 CYP51A1 PPP3CB GFM1 NEO1 ADIPOR2 ATM P2RY1 CHD3 CNPPD1 CTTNBP2NL PANK1 NOP56 YWHAZ SGMS2 VPS36 SYF2 IRGQ SOCS7 MOV10 RFC3 COPS6 RAVER1
DHRS7B RFWD3 RNFT1 NUP160 ZNF362 RNPEP USP9X BRWD1 PHF5A LCOR KAT6B CYFIP1 ZBTB44 TNPO2 NFYB DERL2 SCD ESPL1 SYNE3 PIK3CB MTCL2 BDP1 SGPP1 CNOT3 EPRS1
SECISBP2L LIN52 TMF1 NAP1L1 ALG14 RTF1 CDK16 KRT10 SMG1 DFFA SLC45A4 SAMD1 ZNF516 SNX18 CSRP1 MTRR FOXN3 MALSU1 CMYA5 GOT2 ANKRD52 PGRMC1 SFT2D2 SLIT2 CPSF7
IAH1 UFL1 HMGA1 EMC8 PARP14 ANAPC7 CELSR2 TOB2 TSEN2 PPP1R3B EEF1G CDC42EP3 URI1 DDX42 NOCT PTPN4 GPI DDX20 TCF7L1 DBNDD2 HIGD2A RNF10 HNRNPA0 MAPK1IP1L NRP1
NCAPG RAD23B NUMA1 RIC1 RPS20 AP3D1 RAB12 PLCL1 SIAH2 GEN1 NCOA3 ALG10B UBXN2B PLCG1 TTK UBE2D1 CNEP1R1 GAPVD1 PTER TMTC3 CSRNP2 MED13L POLR1E GJA1 ZBTB33
SUGP2 CITED2 AP1B1 SIX4 TRIR RXRA EIF2AK1 DSTYK ADK MYOF MTR TASOR EPM2AIP1 OGDH NUTF2 TPP1 NFIB C2CD5 CDC25A RAB21 CYB561A3 KANSL1 ARIH1 ABCE1 USP53
PDE7A CAVIN1 MLLT3 POLR1F TBC1D13 KANSL2 SUV39H2 AGPS DNAJB6 DRAP1 TAOK2 C5orf22 EIF3B SMARCA5 LIPT1 GINM1 CLIC4 PHAF1 KDM5C MYRF VRK1 UBXN7 EEIG1 TTN ACAP3
TTL ARFGEF1 H1-0 XIAP GMDS SEH1L SUSD3 MORC3 EIF3E KIF3B BTBD7 NUP205 TMEM106B ZNF655 VEZT DDX23 USP25 DEK PLEKHA6 BIVM-ERCC5 ZBTB43 PI3 FBRSL1 ST7 ARHGAP5
ZNF721 KPNA3 DHX15 USP40 CDC40 FRAT2 SMARCA2 C6orf120 MAGEF1 RAB7A RBM23 JAG2 TMEM9B RLIM ZNF703 KDSR DSP DCAF12 CCND2 STK39 VSTM2L MDN1 G2E3 ZNF274 DENND6A
